Organism: Homo sapiens
Source: ChEA3 tissue library, colon
Content: genes co-expressed with the factor in samples of this tissue

Co-expressed genes (300):
F3 LCE2C PCDH18 LCE2A PLAU WNT5B PLAT CD248 ITGA8 COL1A1 FOXL1 PAMR1 LYPD1 LCE2B RIPOR3 TMEM119 PLPP4 NSG1 MRC2 SLC14A1 ADAMTS19 BDKRB1 WFDC1 PCSK6 ECM1
P3H2 LOXL2 HBBP1 FAM20C KRTAP17-1 CBLN2 EFEMP2 GBX2 GPR176 STMN1P2 COL1A2 COLEC10 TCF21 KCNH1 FIBIN ADAMTS5 OLFML1 GLT8D2 SPARC IGFBP7 FSTL1 LRRC15 LBH SYPL2 HIGD1AP11
KRTAP1-5 PDCD1LG2 TMEM158 CHAC1 AC004129.7 RTL3 KRT34 PSG5 VAT1L FOXF1 UCN2 SPOCD1 LCE4A LGALS1 OR7E47P LOC102723475 ARSI COL12A1 NETO1 PDCL2P2 TP53I11 DLL4 PTGER1 LHFPL6 HSPA2
VASN PRRX2 HS3ST3A1 COL6A1 COL5A1 INMT WNT5A FOXF2 BMP2 SYDE1 MMP2 PITX1 MYOZ1 TRPA1 CD44 ACKR3 BMERB1 CYGB MGARP COL7A1 SCUBE1 SCARF2 SH3RF3 ZNF469 KISS1
GFRA1 CHN1 FZD8 COL11A1 B3GNT9 MSC COL6A3 CD274 SCN3A AHRR MXRA8 ANTXR1 RP11-100G15.7 TMTC1 TRBV7-5 FZD2 TSPAN4 RPL23AP84 KRTAP2-1 COL5A2 KRTAP4-12 ADAMTS1 SALL1 ADAMTS12 CHRM2
UMODL1 COPZ2 CLEC11A DENND2A RP11-217F16.1 RP11-298A10.2 HS3ST5 FSTL3 CTA-253N17.1 PDLIM4 RECK CSGALNACT2 CTC-260E6.2 ACVR1 NCKAP5 KCNF1 EVA1B PODN DKK3 SLC39A13 ADAM19 NTF3 LRRC17 ECEL1P2 IGFBP5
IGDCC4 KB-1027C11.4 CPZ COL4A6 BMP10 SAMD14 GPR37 LPAR3 C1QTNF2 DRAM1 TPM2 MFGE8 RFTN1 AC006960.5 PALM2AKAP2 IKBIP TMEM130 FLT1 ST3GAL5 RDH10 SIX1 GSTM1 SPON2 COL6A2 LPAR1
PCOLCE H2BW2 STK32B ANGPT1 ALPK2 RTL8B MASP1 ZFAND5 MMP14 NKX2-3 CMKLR1 KIRREL1 RUSC2 TRBJ2-4 TFAP2A IL11 CTD-2224J9.4 PDGFC SVEP1 CNRIP1 EVA1A TRAM1 KIFC3 GRIA4 CTD-2228K2.1
CSDC2 NHERF2 ITGB5 TGFB1I1 LOXL1 CAVIN3 RP11-736N17.9 MRAS RND3 ADGRA2 OSMR RTL8C ABCC4 AC108463.2 C1orf198 EMILIN1 SLC16A2 ANXA5 OGFRL1 ITGA1 PRAF2 TRBV26OR9-2 FBLN5 TIMP3 PDGFRA
TEAD3 PGAM5P1 SHISAL1 KCNG2 RP11-152F13.10 ESPNL NBPF3 GPC4 SYT15 PDGFRB GLIS2 YAP1P1 FILIP1L FARP1 ACTB ARMC9 PXDN KLHL29 KIF26B BACE1 TWSG1 ANXA6 REEP2 CTD-3018O17.5 PDGFD
GLI2 FGFR1 TPBG CERCAM C1QTNF5 GPX8 ATP10A EHD3 DEGS1 LOXL3 NEXN MATN3 NNMT PCDHGB1 HEG1 AC006987.5 AC007387.2 RAB34 SERPINH1 SAMD11 FKBP10 ADAMTS2 PDE1C ADAMTS7 PCDHB7
MRGPRF LEPROT COCH SSBP3 RP11-989E6.13 GAS6 PPME1 GDF6 TSPYL5 SYNGR1 STOM RP11-359H3.1 DLC1 COL8A2 PCDHGA4 HOXB2 MOXD1 PEA15 VKORC1 PCDHB6 SMIM3 RP11-686D22.3 TRAM2 TGM2 PLD3

Transcription factor: TBX2 (T-box transcription factor 2)
